Organism: Canis lupus familiaris
Source: Gene Ontology annotations
Aspect: biological process
Evidence codes: IEA electronic annotation

Genes annotated directly (2):
- CLDN18 (claudin 18): involved in, IEA
- YAP1 (Yes1 associated transcriptional regulator): involved in, IEA

Further genes annotated to more specific terms (19):
ATF2 FGF10 BMP10 LEP DIPK2A NOTCH1 DDR2 PSAP EVC STC1 SOX9 MESP1 NPPC CER1 TGFB2 NPR2 S1PR1 LEPR OSTN

GO term: organ growth
The increase in size or mass of an organ. Organs are commonly observed as visibly distinct structures, but may also exist as loosely associated clusters of cells that function together as to perform a specific function.
Identifier: GO:0035265
Parent terms: is a multicellular organismal process; is a developmental growth
Child terms with annotated genes: heart growth (6); lung growth (1); prostate gland growth (2); bone growth (11)
